# Hypophosphataemia or rickets

Organism: Homo sapiens
Source: PanelApp Australia gene panels (green: diagnostic grade; amber: borderline; red: low evidence)

This panel contains genes associated with hypophosphataemia or rickets. It has been compared against the Genomics England PanelApp 'hypophosphataemia or rickets' panel V4.1, with all discrepancies reviewed and resolved (October 2025).

Genes on the panel (19):
- ALPL (alkaline phosphatase, biomineralization associated): green, (biallelic; Hypophosphatasia, infantile, MIM# 241500)
- FAM20C (FAM20C golgi associated secretory pathway kinase): green, (biallelic; Raine syndrome, MIM#	259775)
- CYP27B1 (cytochrome P450 family 27 subfamily B member 1): green, (biallelic; Vitamin D-dependent rickets, type I MIM#264700)
- SLC34A3 (solute carrier family 34 member 3): green, (biallelic; Hypophosphataemic rickets with hypercalciuria, (MIM#241530)) PMID:32524022
- ENPP1 (ectonucleotide pyrophosphatase/phosphodiesterase 1): green, (biallelic; Hypophosphatemic rickets, autosomal recessive, 2, MIM# 613312) PMID:20016754 PMID:20137773
- FGF23 (fibroblast growth factor 23): green, (monoallelic; Autosomal dominant hypophosphatemic rickets MONDO:0008660)
- SGK3 (serum/glucocorticoid regulated kinase family member 3): red, (monoallelic; Hypophosphatemic rickets) PMID:31821448
- CYP3A4 (cytochrome P450 family 3 subfamily A member 4): amber, (monoallelic; Vitamin D-dependent rickets, type 3, MIM#619073)
- NHERF1 (NHERF family PDZ scaffold protein 1): red, (monoallelic; Nephrolithiasis/osteoporosis, hypophosphatemic, 2, MIM# 612287) PMID:18784102
- OCRL (OCRL inositol polyphosphate-5-phosphatase): green, (x-linked; Lowe syndrome, MIM# 309000) PMID:19773212
- VDR (vitamin D receptor): green, (biallelic; Rickets, vitamin D-resistant, type IIA, MIM# 277440)
- SLC34A1 (solute carrier family 34 member 1): green, (both monoallelic and biallelic; Nephrolithiasis/osteoporosis, hypophosphatemic, 1, MIM#612286)
- CLCN5 (Cl-/H+ antiporter 5): green, (x-linked; Hypophosphatemic rickets, MIM# 300554) PMID:8559248 PMID:9596078
- FAH (fumarylacetoacetate hydrolase): green, (biallelic; Tyrosinemia, type I, MIM# 276700)
- KL (klotho): amber, (unknown) PMID:18308935 PMID:17710231
- CTNS (cystinosin, lysosomal cystine transporter): green, (biallelic; Cystinosis, nephropathic MIM#219800) PMID:20301574 PMID:9537412
- DMP1 (dentin matrix acidic phosphoprotein 1): green, (biallelic; Hypophosphatemic rickets MIM#241520)
- CYP2R1 (cytochrome P450 family 2 subfamily R member 1): green, (biallelic; Rickets due to defect in vitamin D 25-hydroxylation MIM#600081) PMID:15128933 PMID:28548312
- PHEX (phosphate regulating endopeptidase X-linked): green, (x-linked; Hypophosphatemic rickets, MIM#307800) PMID:12727977 PMID:30682568

Parent terms: is a Endocrine disorders; Skeletal disorders
